Organism: Homo sapiens
Source: TFLink, small- and large-scale evidence (part 3 of 5)

Targets, continued:
CCNL2, NEU1, SLC7A14, RPL4, LOC645967, POLR2K, ANGEL2, DIS3L, CPSF6, TMEM116, BAX, PSMB6, DRD3, TMEM221, STK36, H1-4, NQO1, MAP4, PIGX, BHMT, UBE2J2, FBF1, PCDHAC2, NCF2, NOL4,
KCNH8, SNX5, HNRNPF, POLR2C, NPIPB2, RIPK1, PML, NRG3, F9, PECAM1, TMEM9B, TUB, CADM1, MRM1, SPATA22, NAF1, C5AR1, TENM3, NPY, BPI, CCM2, MBD4, MIA, PGBD5, SMIM28,
C9orf85, ELOB, TMEM259, MAN2B2, TMC7, RIPK2, ZNF140, DNAAF19, AGPAT2, RNASE2, PRICKLE2, SLAMF7, MAPT, CORO7, CAB39, HMOX2, MAP3K3, DMPK, WDR6, RNASET2, CAND2, NKAIN3, GPR37L1, GNGT2, POLI,
TBX5, ELAPOR2, PLPP4, FAM50B, SLC25A12, STXBP3, WDHD1, IFT52, HDDC3, PLAC8L1, AMPH, TMEM115, LRP11, OR7C1, CHTF8, CES5A, COPRS, CXCR3, USB1, RDM1, SCAMP4, MYO7A, FTH1, PNRC1, ARFIP2,
IGFBP2, PAXBP1, DEFB134, TGS1, DLC1, G2E3, TCF7, TTPA, ORM2, NCK1, RIPOR2, DHX9, PENK, ZFPL1, PPEF1, MOB3B, UTS2R, CAPN11, PTX3, LGI4, HNRNPA0, MAPK4, FHIP1A, ARHGAP31, MUC4,
PTGFR, DTYMK, CST3, NUP210, NEK11, TMCO2, TM2D1, DACT2, ZNF711, RNFT1, SF3A1, WNK4, UBR7, STAU1, SIGLEC12, ZSWIM6, CACNB3, CRLF1, SESTD1, SNRPB, THOC3, ORMDL1, TMIGD3, MEMO1, RHOQ,
MAGOHB, TPD52, PIGV, IMPDH1, PLEKHN1, ANPEP, RBM33, MARCHF3, PLIN2, METTL2A, ADAMTS16, TFDP1, NARS2, HHEX, MTMR9, KCNT1, ZNF449, ARHGDIB, UIMC1, DLG1, AFG2A, AMFR, SLC26A5, CFAP20DC, PLA2G2A,
LY6E, P2RY12, EID2B, KLHL24, CEBPD, CACTIN, MAVS, MED4, FUT5, IDUA, ZNF177, DAW1, WWOX, KCNS1, G3BP1, KATNAL1, IER3IP1, ATOSA, HSF1, LRRC70, SLC50A1, LACTB2, CR1, CSTF2, PDE2A,
HDGFL2, TUBA1C, ATP2A3, SAMD13, GRK3, NEK8, CEACAM3, NFATC1, TGFA, KLRG1, ESCO1, OR51B2, CDC6, ARID1A, DPYSL5, COL20A1, ENTPD5, GAB4, THAP8, SLAMF8, RAB6A, ANXA2, PARVB, PTP4A1, RHOH,
LOXL2, TET1, EPS8L2, ANAPC2, ZDHHC11, DDI2, NLRC5, ZHX1-C8orf76, NIPA1, GZF1, CCDC148, A1BG, RGL3, BTG2, TUFM, PRKAA2, DYNLRB1, ZNF217, CLEC6A, CD247, UCP3, HEYL, ARFGAP1, MARF1, SIGLEC6,
MYO7B, NDUFA9, MLLT6, CBX6, EIF3K, SYDE2, MN1, MANEA, PPP1R18, NECTIN4, POGLUT2, KCNB2, ZNF341, UMPS, C9orf72, PARP2, ANKRD7, USP49, CPT1C, LIPT1, DGCR8, CDKN1C, KATNBL1, GDPD5, TIMM17B,
POPDC3, SHISA9, RPS28, CENPS-CORT, PLEKHO1, ZNF155, POLDIP2, RS1, MILR1, ARF3, ACE, IL5, SPAST, THBS4, SRGAP2, PTGER1, LUC7L2, IGLV7-46, TIMM13, PRL, OR52K2, ARMCX5, TMC5, PITPNC1, APLP2,
XRCC1, PDE7B, TTBK2, RPRD1A, PCGF1, SNRNP48, LYZL4, RNF40, NRP1, GPR141, STAT6, MLANA, TRIP6, ARL6IP5, BTBD7, CTCFL, USP17L18, TMEM60, MKNK2, MMD, EYS, MGA, EEPD1, CCNK, GSTA4,
JUND, NDRG1, LCN10, YIF1B, VSIG10, SLC27A3, SPRTN, NXPH1, NEK10, CLCN7, RALGPS1, SSBP2, CCDC196, CD79B, STRN3, ARHGEF11, TP53TG5, TTC29, PITPNA, ADK, COPS5, CENPE, H2BC5, SNX16, CALHM2,
GNAZ, FAM171A2, TBX19, TARS2, ARSF, SLC36A4, SLC39A14, NABP1, SOCS3, RTN4R, SLC22A12, RAB11FIP5, KLHL12, PRDM16, KCNJ16, CSRP2, PCDHB7, ACY3, WRAP53, PHC3, SNX20, ECE1, IKZF5, PTCD3, SCAF8,
GK, ADIPOQ, TXNRD2, PRUNE2, RFWD3, ECM1, VWDE, SLC16A9, MVB12B, PURA, CASZ1, UQCRB, RELT, RBPJL, PSMD9, GLIS3, STYXL1, AKAP12, EEF1AKMT3, PPP1R3C, STARD13, PLCZ1, GBE1, RNF34, TMBIM6,
GRK2, PARD6G, MRFAP1, WDR46, TNIP1, RGS18, COG4, AMY2B, ZNF706, KCNJ4, VPS35L, SCARB1, ARMCX3, AFG3L2, XCR1, CCNE1, NPBWR1, BUB3, BABAM1, CYFIP1, HNRNPLL, ZSCAN30, ANGPTL4, ZNF683, ACSM1,
CDH24, PPP2R2D, PRM1, EXOC6, MRPS33, MYO1B, FGF1, AOX1, FGF18, TP53BP1, RWDD2A, SCX, BBOF1, FAM180B, PTMS, RND2, CARM1, LRRC14, NTPCR, SV2C, EPAS1, SLC22A1, ECHDC2, MSANTD3, WTAP,
FBXW9, MALSU1, TDG, TBC1D19, CMC1, RNASE4, UTP23, ZNF214, SCAMP5, AAMDC, MROH2B, GSKIP, FARP2, DRC2, FAM135B, ANAPC4, KLHL32, ZSCAN31, CC2D1B, AMH, ART5, SFXN1, KNDC1, TIPRL, HS1BP3,
TZMP1, IGF2BP3, ECD, SLC33A2, ZNF789, OCM2, CRYL1, COQ4, SUPT16H, KRT39, PFDN4, RNF213, CCDC66, MXI1, TGFBR3, ABCC10, FAM219A, KANK3, ZNF335, STARD4, LANCL1, LINC03042, ADD1, NTN4, KIF26B,
ANKZF1, PTPRU, NEGR1, FH, MAFK, PNMA8B, MMP14, LRCH2, DNAH7, PTCD1, CNNM4, AKNAD1, FRMPD4, ITPA, SND1, GTF2A1, TPGS1, IFFO1, PABPC1L, UNG, INO80D, ASB4, FAM240A, POP4, ADAMTSL5,
CERS5, ERF, GALNS, ELP3, TRAF4, SEM1, CHCHD6, RHOXF2B, RPS10-NUDT3, SPMIP8, ATF5, ANGPTL8, CATSPERQ, ZBTB18, CDC23, RRBP1, TIMM17A, NLN, TUBA4B, EAF2, TMED4, IGFBP3, PDE6A, LRFN4, PITX1,
DENND5B, DCAF7, UFD1, EFR3A, ACADL, IFT54, SULT1C3, ACACA, TBATA, SKA3, ANTXR1, GOLGA6D, LATS1, SPRYD7, LMBR1, RIT1, DDB1, ZNF234, RUNDC3B, RPL18, KBTBD3, IER5, HSD3B7, SHC1, RAB9A,
IRAG2, OPRL1, MR1, TMEM47, TMTC1, BOK, LAMP2, CKAP4, EXOSC4, RBL1, P2RX6, DNAJB7, RBM12B, SEC23IP, MBP, NFIB, HABP4, PHF21A, SMIM10L2B, RRAGB, AP5S1, ZC3H12C, L3MBTL2, ITGA2B, RPL37,
CXCL6, ZNF510, CATSPERZ, MCRIP2, PACSIN2, EEF1AKMT1, SH3GLB1, LUZP4, DORIP1, ERO1B, NOTCH2, CNPY4, ALG1L2, CDC20B, PRDM5, TEAD3, MZT1, TTLL11, RBL2, SERPINA11, GMNN, CD274, YARS1, CSNK2A1, LZTS3,
ELOA, ALG10, PPA2, RNF139, RECQL4, OFD1, DNAAF11, SPAG6, RGL4, NCS1, RPAP3, ARVCF, CXCL10, ACTB, MTLN, SYCE2, ARSK, SLC13A5, GDF1, WDR25, ZNF283, UBAC2, TTC12, SWSAP1, INPP5F,
WNT11, IRGQ, TRPC4, HLF, ZNF329, RPP25, EXO1, RELA, COX7C, JPH4, KASH5, EDC4, UHMK1, ERCC6L2, ZDHHC22, UFSP2, ZNF689, TNFRSF11B, B4GALNT2, BID, SFT2D3, GNRHR, SCNM1, STX3, SSX2IP,
HBG2, CCDC83, MAG, SLC35F2, ACSL1, RLIG1, PIGO, APOL5, ABHD13, SLC6A17, CSHL1, IFT88, H3-5, SCPEP1, ETFBKMT, PPIP5K1, SIRPG, SPSB2, MC1R, HEPH, PIGM, SARS1, MCHR2, CD2BP2, DCAF12,
WASHC4, ANGPTL6, SBNO2, GATAD1, IL32, MYL5, TBL3, PSMB4, SGPP2, DDX21, ARL13B, SERPINB2, CASKIN1, RAB3IL1, ZNF518A, TNRC6C, SCARA5, ANGPTL7, CAMTA2, ARHGAP27, TXLNB, DUS2, PCNX1, PPM1J, DBN1,
DECR1, CITED1, MICU1, STAMBPL1, BMP8A, CCDC59, SERINC3, INPP5B, TARS1, MAMDC4, TMEM45A, ROGDI, C3orf62, SLC10A3, BLOC1S1, ZFP36, CEP250, FZD1, PCBP2, UBN2, KAT14, HEPN1, KMT2A, LRMDA, PMEPA1,
DLG2, GPAT3, TRMT61A, TBC1D2B, WDR5B, NUBPL, NBN, NPC2, COMMD2, NDEL1, PNMT, POLR3F, CNDP1, UVSSA, PIP5K1A, ZNF442, CD40, FNBP1, BRMS1, EZH1, OR4K2, KIAA0825, KIAA1143, IGDCC3, GOLM2,
SCNN1D, IDS, GJA3, RCSD1, GPBP1L1, SLC30A10, PAEP, CDKN2A, C3orf18, POC5, SMAD1, SUPT5H, CHTF18, RASSF9, ANXA8, USP9X, BRAP, AMER1, SLC5A2, CCN2, TCEANC2, CARS2, NLRC3, GTF3C2, FBXW4,
TRAPPC6A, EIF3B, TG, TPST1, EMX1, CATSPER3, OXR1, MERTK, PELI1, CHADL, RPS27L, GRB7, AK2, ARAP3, EDEM3, CCDC174, ZNF829, CABCOCO1, CMTM3, IREB2, LIPM, BBS2, ADAMTS18, DISP3, PMS2,
DPY30, NOM1, NDUFA3, SH3GL3, SPATA6L, TNFSF13, MORF4L2, PLEKHD1, ATP9B, CST9, TRAJ57, CCND3, TIMM23B, PIGN, MYH7, HNRNPUL2-BSCL2, MZB1, CYB561D1, MON1B, ALS2CL, CNTNAP5, ADCY1, SPATA1, PUM2, RNF11,
DNAH3, FNTB, RTN4, IQSEC1, CFAP74, CDK19, ACTR3C, PSMA4, VARS2, SRRD, ITGB2, NEXMIF, TXNL4B, XPNPEP2, TPD52L1, NAGS, HCLS1, TMPPE, HNRNPA3, PDCL, SAMD8, RPS6KB2, CLECL1, LAMA1, THAP9,
RNF157, MMS19, TMEM200A, DNAAF2, JARID2, PRKAA1, SNRPB2, ARL14, KLHL28, IKBKG, SYCP1, PSMD1, CHCHD4, POGK, BEST1, ERICH6B, GRM2, APBA1, GGH, PLEKHA4, INTS6L, ZNF816, HPR, BPIFC, CFHR5,
BUD23, RGS14, PPEF2, SLC6A2, CYREN, STARD10, CYB5R4, PAPSS1, WDR3, ZNF638, RFX1, PITX2, PCGF2, CTC1, CASC3, DHRS4L2, GFRA1, ANKS1A, ANKRD17, MRPL32, MAP3K5, PAIP1, ARHGAP22, GLT8D2, MRPL33,
ADH7, SPTSSB, BTG3, ALCAM, GRWD1, MYO3B, ALG3, H3C1, PDE4DIP, NOP58, ARID2, LRCH3, MEPE, FGF8, TIE1, AMN1, KDR, FAM3A, LOC114841037, FKBP7, PDE4D, CENATAC, ODAM, IFI44L, CREBBP,
SIX4, PDE4B, NBPF15, APOL2, DOK7, SMCO4, POFUT3, ZBED11, NEK9, BIVM, RING1, SLC51A, DAPL1, SMAD3, GTF2F2, MRPS10, DEDD2, RPL3, FBXL8, IRGM, ZBTB21, CLPP, PPP2CB, FBXW5, FGF9,
CNGB3, MED31, ZNF107, ERC2, KLB, ATP6AP1, NPPC, TMED7, TIMP4, ODAD1, CD1D, SLC5A4, KARS1, DCAF8, PPP1CB, TBL1Y, GPRC5C, SACK1E, DLX5, PDZRN3, ARHGEF12, GEMIN5, WDSUB1, ETV3, ZBTB25,
ZNF518B, NUDT2, ADNP2, RUNDC1, FOXO1, TRAF7, AIF1L, GPRC5B, CNR1, ALG1L1P, HEXA, CAMK2G, ZNF397, STOML2, GPR6, PLP2, CD38, ZP2, HSBP1, CEP120, TMC2, LTBP3, ARSD, H2BC11, PBXIP1,
WSB1, GPX4, HDAC7, LCP1, SNRPE, GAS2L3, EVI5L, PHRF1, PPFIA4, IL1R2, ZBED6, DDX47, TOR1AIP1, CEP131, TMA16, FBXL20, SHARPIN, NEUROG2, SNX19, TMEM273, ERG28, CLCN1, NPY1R, RANGAP1, RAP2C,
CDH12, MYH10, PLSCR4, MGAT3, NRARP, LRRC74B, CATSPERT, AIRE, HACE1, ZNF704, SLC5A11, DNAI7, RNASEL, PDZD9, TMEM203, ZNF821, PLCB3, CCDC39, TMF1, METTL8, ESYT3, ARHGAP42, SPATA2L, GIMAP6, EML2,
KCNG1, TMEM182, ZCCHC8, PSMD5, KLF6, EIF4EBP2, GSK3B, ZNF180, AP3M2, PCGF6, HSF2BP, SLC17A3, DCTN4, SSR3, ARF6, GET4, SMR3B, HACL2, MAML3, MS4A4A, ZNF563, HCAR3, ZNF222, PPIL2, CD2AP,
RP1, CNGA2, IFI44, CCT5, RHEBL1, SPN, WDFY4, PRPS2, MT1H, OSBPL11, CXCL1, ZNF667, KHNYN, CDCA3, MSH3, C2orf15, ZNF688, SEC61B, KCTD16, CRELD2, CEP44, EMC4, BCORL1, CCNJ, SLC30A9,
CAPN10, FDXR, TSG101, DYSF, ZNF596, SLC5A9, SETDB2, MRPL41, DEFA1, CREB5, MORF4L1, SLC26A7, TMEM86A, STKLD1, TRANK1, PI4KA, ZNG1A, SPATA46, TLN2, STON1, ZDHHC8, SURF2, CIROZ, CDK4, LYRM9,
LRRK1, B3GAT3, FCGR3A, TFR2, CST7, ABCB4, LAPTM4B, SNCA, NMRAL1, NDUFA11, CIB3, CISD3, PFKFB2, ABCA6, MAGI1, DUS1L, ORMDL3, APOBEC3G, HPCAL1, CBS, MKX, GP9, MINPP1, CYRIA, ALDOA,
C22orf46P, DNMT3L, TAPBPL, TACO1, TAFA5, OSBP, IFT70B, POLR2E, ENG, RASGRF1, RPS21, NR1I3, PODNL1, TBC1D15, DCLK1, VPS4B, TWNK, TMEM63B, POU2F1, TAS2R14, LRRC4B, FARP1, SFRP1, S1PR3, HOXA13,
IDO1, ADARB1, EBF2, MTM1, SLC66A2, LY6G6F, MBTPS1, C8orf76, USF1, EVA1C, TMEM256, TLDC2, ATP5F1D, PPP1R14B, SPOPL, ALG1, ZNF70, LNPEP, FBXL18, C2orf72, IL12RB1, OTOR, CDH19, MYLK3, TMED1,
CX3CR1, SLC25A6, S100A5, TAS2R13, TMEM14C, PROK2, TIGD1, TMSB15A, TCTN1, UGT2A3, MXD3, CARD6, ERP27, GREB1L, LOC102724560, ORAI3, TLE5, C7orf33, ADAMTS10, NONO, ANKRD12, LPCAT3, ZC2HC1A, KLF14, SFRP4,
SRRM2, IQCB1, XTBD1, CWF19L1, PDE11A, SCAMP2, SEC23B, KLK1, ADORA2B, RXFP1, ATRAID, TJP1, SLC6A15, ROBO2, BTN2A1, SELENOI, PPP1R9A, MBOAT4, MAPK13, HSPBP1, ZNF541, DEPDC4, DMAP1, ITPR3, ZMYND11,
FAM20B, KLHL35, LONRF3, ITPR2, TRIM3, CADPS2, SHOC2, MT-ATP8, SPG11, CALML5, CCDC163, WFDC2, MMP24OS, DENND1B, TUSC3, MYCL, ZFAND1, ZSCAN29, NDFIP2, SH2D4A, MPRIP, PLBD2, NAT1, OLFM2, ARHGEF7,
MCM9, MUC19, CISD1, EIF4E3, F10, NDUFS3, CNTN2, NSMCE1, NLGN1, ATP8A1, NAXE, KCNMB4, COMMD3, RBBP5, ATF7-NPFF, ELL3, PKNOX1, INSR, SETD5, TKFC, CP, KCTD5, DLEC1, CREBZF, HIP1,
PDGFB, PLTP, S100A16, RCCD1, FBXL4, BMF, LRRC23, PLEKHM1, ZNF77, HYOU1, TSPAN8, HECTD2, INVS, UGGT2, TNP1, ZNF256, MORC4, PTHLH, XPO7, SRSF10, ZFTA, SNX4, DNAJC14, PAX8, WDR72,
RAB6C, TMEM44, IMPA2, RGS9BP, ATP6V1G2, SMLR1, YWHAG, SMARCC1, GPR155, TEAD4, CA5A, CHMP4A, ELK4, SERPINA3, RPS15A, NIF3L1, LMO3, ATP11A, CISH, ZSCAN23, VCAM1, PDS5A, FCAR, UNC45A, LIPN,
YIF1A, LYNX1, SDHB, ZBTB2, DUSP28, SLC2A2, RABGEF1, MTCH1, TRIM61, IL4R, ADAMTS2, ABCA8, RAB24, CCDC50, TBXA2R, REV3L, FOLH1, AEBP2, NOS3, ZNF83, NAA10, PIP5KL1, ANXA3, MLEC, ZNF738,
MDK, CPA6, RABAC1, TRIM23, CEMP1, MPL, ABCA4, BRD4, ATP6V1H, CRLF2, PNMA5, NUDT22, OSTC, TDRP, CNIH2, PRKG1, SMAD5, PYHIN1, IRF5, RMDN2, EPB41L5, PRRG4, BTN2A2, HSP90AA1, RAB10,
SNAPC4, SPATC1, RPS6KL1, MAPK1IP1L, TLR9, NR6A1, NIPAL3, TRPC1, OR2L5, SRRM5, LRRC17, PARP10, ABI1, ARL10, FNDC4, TIGD6, PLIN1, INSM2, GBX1, CCDC183, TESK2, ZNF559, CHRNB3, ZFP42, CHN1,
KISS1, FOSB, KCNN1, TACR1, PPIL4, MYO1C, H2BC26, BOP1, PCDH1, SNTA1, MBTD1, GON4L, MRFAP1L1, TASOR2, FN3KRP, MRPL35, TTC27, SH3BP5L, NFE2L3, TNK1, MTRFR, TAF5, PSEN2, TCF19, GPHRA,
RYR2, CD34, EXOC3L4, SATB2, DRC9, SCN3B, PTAR1, TMEM52, SCGB3A1, STK16, OSGIN2, IGIP, EXOSC5, NRG1, SCOC, TMEM140, CHL1, GCA, MIR9-1HG, PDIK1L, MAPK7, RASL11B, FOXK2, ATXN7L3B, TRAP1,
INPP1, FYCO1, ZMYM4, RETSAT, CARS1, ELMOD2, PCDHGB4, PRDM6, PLEKHM3, FEN1, CSTA, ZNF598, TSSC4, GM2A, RBM38, SLC17A7, EIF1AX, LCN2, LSM11, SORBS1, EMSY, MIA3, MFSD1, TFEC, URB1,
FN3K, MFAP3L, MOGAT2, VAX2, EDAR, TAF4B, MMACHC, SH2D7, CNGA4, STAC3, LRRTM4, SMARCA2, ARSJ, UTP15, GSTA5, MIGA1, TNFSF9, ITIH2, C17orf58, PEX6, GPR84, NRG4, A2ML1, ASIC4, RPL14,
MMADHC, TTLL6, SSX7, ADGRG6, HIP1R, PLIN5, NTAQ1, PRP4K, FLVCR2, CCNF, MAL2, CAPNS1, ATG4C, RASGRP3, TMEM192, NUCB1, PGAP6, FXYD4, CFAP45, TGM5, CACNG2, RIC8A, DMC1, TBC1D10B, FBXO3,
ZNF619, LMO4, HES3, INPP5E, MRPL45, NEURL2, ZNF783, MAPKAP1, SIGMAR1, TRIM2, KDM3B, CHAF1A, XYLT2, P4HB, TAB1, ZNF652, GPM6B, PLG, CRIPT, ACSM2A, CYP4A11, BBS12, MVK, PROKR1, APBB1IP,
KRTAP10-2, WDR55, SPOCD1, CPS1, CHAMP1, FGD5, PPP4R2, ZNF486, RAG2, TRBV6-6, TRAPPC11, HIGD1A, SP1, TRPV3, ZBTB41, LRRC34, NCOA3, KCNH7, FHIP2A, FAXC, FAM199X, IFI6, MYO1H, DCPH1, ZNF474,
ERI2, ICOS, WDR27, UTS2B, LGR4, NDUFS2, NEK1, ADA2, SSBP3, ZNF565, DBNL, GIP, SLC35B1, RP9, EMP1, ENO2, STAB2, TMEM132B, DOLK, ADSS2, SLAMF9, JRKL, FANCG, ELMOD1, PCDHA7,
RFX2, CLEC2L, KIF5C, ZNF268, SGSH, ITLN2, PDXK, ZC3H3, PKN1, PLXNA2, SLC52A3, CREB1, RNPEPL1, MRPL58, DIS3, C5orf47, B3GALNT1, PERP, SLAIN2, ACOT6, C20orf173, GLS2, RFX3, RBBP9, ZNF808,
SNX10, CELA2B, H3-4, NBPF26, TNFRSF19, ZDHHC5, CLCN6, GALNT9, CRTC3, BRIX1, HDLBP, PRKX, DOCK8, C1orf210, FAN1, UNC119, LIAT1, SCAMP1, SYP, DIAPH1, KCNF1, CARD17P, EFR3B, TTC32, CNIH1,
ECHDC1, IZUMO4, HIPK1, GMDS, SLC25A3, SORT1, SLC12A7, MECP2, RGPD8, ATG4A, SIMC1, ATIC, DDX19A, CCDC188, RPP30, TSPAN33, KRT36, DNAAF8, EHBP1, U2AF2, KBTBD6, PDE4C, PILRA, NRTN, GSX1,
PAIP2B, MAML2, CTXN3, TRAC, RNF2, DAND5, SERAC1, TIMM22, ZNF747, ADCK1, ABHD8, FBXO43, PTX4, MARCHF2, UBE2R2, TMEM266, ZBTB37, TUBGCP2, STAMBP, FICD, LRRC10B, ARMC3, SLC35F6, SLC10A1, MMP15,
SEMA5B, PCID2, CHODL, FKBP8, GABPB2, SMARCE1, SERPINB9, RAB31, HOATZ, ERI1, NAA20, CCL5, SEC31A, PLS1, JCAD, FOXM1, TAFA4, SYNE3, STOX1, GET3, PRDM8, CTSS, LMNTD2, PPP1R8, MBD5,
GAPVD1, CNTNAP4, P2RY2, EHHADH, ARID3B, B3GNT7, MIF, ARHGAP40, POLR1A, USP12, DKKL1, ENPP6, DDX1, THRSP, MSRB3, PFDN1, CRYGB, RASD2, DAO, CRIP1, TAB2, HASPIN, RNF222, KLF2, ARHGAP5,
LYVE1, KMT2C, LONP2, FAM120B, NKTR, SLC25A28, PXDN, GUCY1A1, CCPG1, C4orf33, L2HGDH, INMT, RNF13, PDK3, EXT1, LYPD6, AHSA1, ITSN2, C18orf21, TEKT5, BRSK1, PDP1, LSM4, MACF1, ACADSB,
FAM161B, FAM9B, PRKN, SSH1, BRD3, LAMA5, ZNF280B, TRGV3, NDUFAF7, APTX, TOX3, MDFI, S1PR1, CENPC, MYG1, NKD1, PDE8A, UBE2E2, TMIGD2, BDNF, DHX37, MFHAS1, COPS4, GTF2H4, GP1BA,
ADRA1D, ETNPPL, ATP8B4, KCNC1, MTPAP, STK11, PPARD, RAD51C, TRIM69, PCDHGA10, ADARB2, PPP1R3E, PGRMC1, MTFP1, SP2, FXYD6, FHL1, FBN2, CYSTM1, KLF10, PIH1D1, BTK, TDRD3, SMNDC1, LRP4,
TSC22D1, NXNL2, SIL1, ZFP30, FCER1G, GNPNAT1, MGAT5, RIN2, ZIC5, GALNT6, UBE2N, KDM3A, HDAC9, LILRB2, POLR2G, DDA1, SERPING1, MROH7, OTUB2, IFNA14, NGDN, PPM1B, APOO, MACROH2A1, MAN2A2,
RHOC, DENND4C, GCNT2, SMARCD3, FCGRT, DVL3, NANOGP8, USP33, AGO2, PLXDC2, TEX28, TPT1, PAK2, CCL4L1, MECR, FAM8A1, SRSF6, CRYGD, TTC1, ACOT7, RBMS1, PAG1, CSNK1G3, UVRAG, TRPV2,
PIGY, RASEF, HUNK, METTL13, LMX1A, MDC1, CREG2, CFAP69, CREG1, SLC27A5, CASTOR3P, CTNND1, NXPE3, FAM221A, FKRP, PUM3, TPM3, PFKM, ZFYVE26, KCNK12, KIR3DL3, RNF19B, CEP152, CIDEB, PRSS53,
MEIOC, FOXO6, DIPK2A, TBC1D13, CD101, STON2, DUSP6, SLC9A8, DCAF15, EPM2AIP1, ALKBH8, ENTPD8, GNAI3, PRR12, IFT57, NAA25, ELF5, RERG, PPDPF, HYLS1, ELAVL1, GLIPR1L2, SIRT4, FAM13C, TRMT10A,
SPINT2, TUBA1B, HAUS3, KLHL26, ELMOD3, BACE1, HACD4, VAT1L, VPS72, ZBED4, LMF2, WNT4, CNIH4, RTKN, EGFL8, ZNF511-PRAP1, ZNG1C, LRRC55, KLF15, RUFY3, GGA1, GSTK1, LEAP2, QTGAL, ENPP1,
PRKCB, CPLANE1, SMTNL2, DDX17, NUBP2, SNX27, ALYREF, CIAO2B, NDUFAB1, KLHL4, GLI1, TTLL3, AP3S2, RAD51, APC, CTU1, CYGB, ZNF582, PGAP1, PTCHD4, SLC10A7, ELL, KIAA1549L, TRPM7, DNAJC18,
CDKL4, HAP1, AUTS2, ZNF574, TTC36, SECTM1, ZNF35, NLRP7, KLK6, GLCCI1, VEGFA, TNFSF8, RPL36, SQSTM1, SDHC, SLC2A13, DTD2, CCNB1IP1, EBPL, PRR34, PCNT, RGR, MEGF10, SYTL3, RPL39,
ZNF613, ARHGAP4, KLHL18, POU2F3, RALGDS, KLLN, CLEC14A, BMPER, PNPLA7, SMC3, GCLM, SMCP, ZNF132, SPAAR, ZFPM1, GTF2E1, CDK5R1, PDE4A, GOLGA7B, EMID1, RASL12, DIPK1A, WBP2, DDX28, IGLV3-32,
MRNIP, TRAF1, BSX, ANKRD13B, HOXC13, SLFN14, H1-3, ZNF713, STK25, MGAT4B, METTL5, CPT1A, CDC37, IL7, TRBV5-5, ZFPM2, FUT9, HIVEP3, CLU, RPF1, ZNF114, TSHZ2, FANK1, STXBP1, DIMT1,
DELEC1, MYZAP, ZNF219, NDUFAF2, HYAL2, PRRT2, ZNF227, RPL18A, CRYBG2, PTCRA, CRYM, HMX3, ASTN2, PRLR, NME6, H4C1, NSA2, ALS2, BPNT1, C15orf40, MICAL3, SERPINA5, AP4M1, DDX5, PLEKHM2,
AMMECR1L, RASA2, COX15, HEPACAM2, URGCP-MRPS24, TMPRSS9, NKD2, TSPAN9, SPMAP2L, GOLGA8B, TMEM237, SRI, FCGR1A, PSMB5, OLFML2A, CTAGE1, WDR35, HELQ, QPCTL, ZNF556, EFNA1, MCTP2, TFG, PPP1R15A, PPID,
H2BC3, AS3MT, SQOR, CSGALNACT1, TAF4, EGF, ZNF493, MAS1, GRIN2B, GYG1, PCMTD2, CSK, RAB18, PDIA4, SPPL2B, POLH, ERVK3-1, ALOX12B, TMOD3, HEATR5B, PMEL, EEF2, REL, SYNJ2BP-COX16, MYO5B,
KHDC1L, LRRC8B, GZMA, C5orf67, CBR3, FGF14, KCNB1, TIMM8A, CYP27B1, L3MBTL4, ACTG1, ATP6V1E1, FOXN3, RAB40A, NRCAM, EPX, CAPN1, INTS8, TCHHL1, NDUFB3, ADPRM, GPR34, ZNF384, PDE8B, KCNMB1,
TBC1D20, PON1, GASK1B, KRTAP5-5, KLHDC3, LYRM7, CCL8, SH3GLB2, PLPPR3, RPL13, CT62, EXOC1, PHF5A, LAMC1, SF3B5, RFT1, PRAME, KCNT2, XAGE5, RNF130, PHLDB1, UBB, PPP1R1B, CYTH2, SMTN,
MAP2K3, UBALD1, NSUN7, CLDN11, MPLKIP, IL12RB2, PSMD2, ZNHIT3, APOB, SNX14, GRIFIN, KIAA0232, MEIS2, TRAV41, STX1B, SAR1B, MRAS, STMN1, EPS15, TFPT, LCN9, SMIM8, BASP1, NFATC2IP, TMEM272,
ZNF740, NUDT4, EIF3G, KLF4, ITGA9, PROM2, DSC1, PBX4, NSUN3, RBPJ, GRM8, POT1, FBXO34, HSPA12B, OR13D1, ITGA8, SSPN, RPAP1, COL13A1, PPM1L, SNTB2, POLR2B, ZCCHC4, VSIG10L, ACTN4,
N4BP1, FRG1, ADAMTS17, AQP3, SUGP2, RUSC1, TMEM11, DNASE2, RPS6, DDN, RNASE7, F12, POLD4, EEF1B2, GALNT18, KRTAP22-1, KHK, MIXL1, KIAA1755, TBC1D4, DNAJC3, RPS2, CYSLTR1, ALG10B, VRK3,
POLR3B, ZBTB46, MPC2, FAM227B, SNAPC5, SARM1, VHLL, BLM, NRL, MNAT1, SMIM36, KIAA0513, LYZL2, THUMPD2, CXCR5, TGFBR2, RAB25, GALK1, TEX22, PLOD2, CEP72, ITLN1, NCKAP1, SGCD, LCP2,
TMEM145, LTBP1, PER1, ANKRD40, VPS33A, C21orf58, NCDN, SLC25A40, HSPB9, GSAP, AQP7, USP40, SP140, ANK2, HCFC1R1, REV1, CBX4, OTOP2, NAALADL1, CYP3A5, NICOL1, KPNA5, ACSS2, AZIN2, R3HDM1,
ANXA11, L3MBTL1, ABCC12, OR1L8, BLVRA, GBP2, C10orf105, ALDH6A1, ATRN, LOXL3, CFAP92, KLRC2, FCRLA, MIB2, HMGN3, VPS41, IGLV3-22, CFAP73, CCDC42, NECAP1, MYBBP1A, MRPL27, PRSS54, CCDC12, SPATA31G1,
ANKRD9, ATP2C1, CAPN3, TMX2, CDK11A, MFAP3, SNUPN, GSTM2, ELF3, DDB2, TOB1, ANO1, TNNT3, B4GALT7, TRIM45, TMEM154, FCGR2A, FBXO8, SCO2, MMP7, GSTT4, FGFR1, PIK3CB, FAM184B, DDHD2,
SCN4B, SLC39A7, LIX1L, IGFBP5, ZSCAN21, FAM149A, PRR15, IFNL1, DYRK4, TOMM20, HMG20B, MECOM, PHF10, FBP2, NRXN2, PRR7, HTATSF1, RGS20, NOX3, ZDHHC21, FASTKD5, ZNRF2, TCAF2C, BCL2L1, SEC22B,
AP3B2, COX7A2L, ZNG1F, RAB33A, HSPA1B, AP1B1, SIRAL2, PIK3CD, ZNF91, ESPN, DLD, KDM6A, NHEJ1, FLRT3, MPDZ, CCDC38, NUS1, VWA5A, GDE1, SERPINF2, KIAA0319L, JSRP1, MKRN1, HOXB9, GDPD3,
PRPF38A, TRPC3, CCDC9, SP140L, CCR8, ZNF724, WIPI2, FBXO42, ALOX12, SPX, TRAM1L1, LRRFIP2, C8orf48, MYH11, OOSP3, ARID4A, CCDC121, RAI14, TADA2B, DUSP9, LRATD2, UBL3, IL33, MB21D2, ADCY9,
GOLPH3L, GTF2E2, GLIS1, PDIA3, DPP3, CASP5, HEMK1, FNIP1, GFER, ACAD8, GPRC5D, SLC4A11, BEAN1, RAB5B, FBXO28, TLCD1, ZNF75A, C5, MT1F, FCER2, VSTM2L, ZMYND10, TELO2, DNAJC28, ZNF579,
SETBP1, RELN, TRIM66, FBXL13, TRMT6, TIAL1, SPATA20, ABHD16B, CYBA, PRR29, FUBP3, B9D1, SOX12, PSMA3, OR1G1, SMC1A, MAP7, DYNLT2, TTC39A, C11orf98, SMAD9, TCP11L2, ZNF835, AP4E1, MTTP,
KNSTRN, PRSS8, TSPAN19, ATXN7L3, RAPGEF4, TRAV1-1, SRFBP1, CDH11, ZFYVE19, YES1, HEATR6, IFT81, KCTD11, E2F5, LDHAL6A, GRIN1, GGACT, ZNHIT6, GPR108, FKBPL, RWDD1, POM121L2, GALNT15, SLC2A6, HTRA3,
WRAP73, WDR33, ADRM1, INTS10, GJB1, C9orf78, INPP4B, POU2AF1, HTR3E, ELAC1, TAC4, GABRP, C1orf74, TULP4, SLC29A1, BRICD5, BMP7, TRBC2, PTPRF, KIFC3, C1orf216, CAV1, WFDC1, S100PBP, VSIR,
EFCAB7, RNF187, THAP10, SLFN12L, ARL8B, RLBP1, FAM219B, EPG5, METTL16, KIF6, N4BP2, PAPSS2, KLF7, EMC9, TEX10, RHBDD3, TRIM46, VMA21, SMYD2, MIER3, WNT10A, CCL7, DPH6, SEC23A, ARHGAP44,
TOR1AIP2, SLC23A2, KDELR1, DUSP8, TBK1, PLD1, BPTF, CYCS, FUCA2, VLDLR, FMNL2, UBXN10, FBXO41, SRSF8, KDELR2, SAMD10, NDOR1, MED12L, ARL5A, RPL29, SV2A, ZNF527, CDC50A, MAFB, CCNYL1,
MDFIC, ARHGAP30, BCL2L2, SLC9B2, EIF2AK2, METAP2, FAM9A, FAM220A, HMCES, STMN2, DTX3L, GMFB, ODF2L, RALGAPA2, DNAH12, EFCAB10, TXNDC9, DENND4A, DDX27, MTO1, GRTP1, L1CAM, CREB3L1, GARRE1, FUT6,
EP300, DOK4, FCRL4, CCDC6, SLAMF6, CKB, ZNF365, GPR35, RGL1, CHMP5, TMC8, ABCC6, CD68, PRPF38B, ZNF557, SPIRE1, TVP23A, PDE1A, TNFRSF1B, CTNNBIP1, FBLIM1, ZNF524, PRDX4, TMEM38A, NTS,
TMEM54, SF3A2, CD109, HSH2D, THRAP3, TNRC6B, CCDC74A, ATP5IF1, NFYC, KRT79, CFB, ZNF284, ATXN2L, YME1L1, SASH3, C2CD4A, BAG4, RPL10, MRPL55, TGIF1, IGFL1, LMX1B, ZBTB45, TNFRSF10C, NDN,
TEX30, AVPR1A, TRPV4, OLA1, CLEC12A, ANP32E, CPZ, NCOA5, SUMF2, NEDD8-MDP1, MME, TAF12, SAC3D1, VPS9D1, NR1H2, ARNT, CCKAR, AGRN, MEGF11, PEBP1, LCE2A, BCAS3, EFNA4, SCN9A, HELT,
PIWIL2, NUP42, IL10, HAO2, CEP135, PEX1, PTPRA, PAX6, DIP2B, RASSF10, ZNF280D, ACVR1, HTR1F, ST8SIA5, ZKSCAN5, ZNF253, GATA6, TRARG1, ACSL4, TRAF3IP3, CABP1, CEP95, ACER1, GATD1, POU6F1,
FRMD4B, REEP5, SMIM9, LPIN3, SLC61A1, S100A2, MSX1, GUCA1B, CCDC198, GGT6, LOC102724594, PCARE, PLA2G6, SETD3, IPO11, TMEM230, TMEM234, CD3D, TREM2, SLC7A8, PADI1, ALDH4A1, ZNF507, TSPYL1, MACROD2,
RAB11FIP1, H6PD, ZNF419, TSC22D3, C11orf71, TRGV1, CIDEA, PPM1D, H2AX, LONRF1, FGFBP1, HLA-DOB, AGBL4, ZW10, ZACN, PI4KB, SPMIP3, COXFA4L3, RGS1, DACT3, KCNJ5-AS1, GARNL3, UEVLD, WDR73, NAXD,
CRIM1, SMAD2, GABARAP, ZNF703, MCM3AP, CSF1, GSK3A, AMDHD2, PYY, ACP6, PRDX1, SMARCD1, CENPB, GLI2, RNF19A, RNF212, RSPH3, CYP2C9, VPS37A, UXT, ST6GALNAC2, AKR1A1, TANGO2, TSSK3, SPAG5,
C5AR2, GRM1, NEK5, COMMD1, EIF2B4, LMBRD2, NPIPB8, KMT5C, FGL2, DCAF4, ZNF148, CDK2AP2, ANKRD26, KCNG2, OR6A2, MRPS30, GPR135, PROSER1, NR0B2, PMPCA, GID8, RPL21, TRBV25-1, SLC2A4RG, SEMA6A,
DEPTOR, ATP11B, TXNDC5, TAX1BP1, ZNF511, BLOC1S5-TXNDC5, HSP90AB1, HOXA3, CPNE1, SPOCK2, GLDC, CTBP1, CPNE2, CEP162, IL10RB, FJX1, SLC39A13, C12orf42, PRR5, MDGA1, MSMP, EVC2, INTS6, SLCO2A1, CKLF,
TMCC3, PRPF31, RNASEH2B, ZNF292, SSH3, DHRS7B, ANKS6, DISP1, CSTF1, TMLHE, ZNF30, TSPAN7, UBE3D, ZCCHC7, MYT1, PLD4, HOMER2, CHD1L, GRHL2, KDM5A, ITPRIPL2, EXOC3, ATG2A, PRPF39, CARMIL3,
SULT2B1, CDIPT, GPR68, CCL22, SMARCA4, IGLV11-55, USP38, RITA1, SPAG4, IGFL3, MX2, CELF3, ADD3, AK6, DYRK3, SCYL2, HPGDS, FGFRL1, GARIN4, SMAP2, RAE1, PGA3, NKAPD1, COMMD5, MAZ,
KLHL31, CYP4B1, PDCL3, STMND1, SEMA3G, RBM4B, STX12, ATP1B1, NMT1, AK9, LRRC38, CALM2, SMARCA1, TCF25, ITGB3, ACBD5, CLEC11A, RSPO4, UBXN8, CDC45, PLK5, SEC11A, TNK2, MED13L, ARAF,
UBIAD1, APOBEC3D, VNN3P, OLFM4, HMGB3, ADGRL3, ANKRD23, DNAJC25, MATN3, NAIF1, C22orf15, SYNGAP1, NPRL3, PHKA2, SPINK2, DNAAF6, PBK, SPSB3, BRCA1, CPA4, CFAP20, ASAP2, ZC3HAV1, RNF215, TSLIG2,
ETV3L, ZNF729, AQP4, KRT17, AGAP5, ZC3H12D, FAAP20, UTP6, RBM15B, ZNF800, MYL6, CRAT, FRMD3, B4GALT2, GSTA3, FNIP2, PLCB1, COG2, SERPINB10, TUBD1, POGLUT3, DCLRE1A, FGF7, BEND6, MDM4,
FAM20C, CPB1, MXD4, CMTM4, RAN, IL17F, HOXA5, LRRC3C, P2RY10, SCARB2, RASSF3, SEC22C, DESI1, NID1, JAML, ZSCAN25, SULF2, ZNFX1, MTR, C5orf34, ZNF79, TNPO2, KDM6B, IFNA1, NF1,
TTL, VKORC1, ISG20, ANO6, KYAT1, RABL2A, RAP1GDS1, NOCT, FAM3B, PAPLN, SMIM26, ZNF784, UCK1, ZC3H11A, CACNG1, TMX3, PLCXD1, HAMP, TSHR, RUSF1, ME1, ZNF236, SPTBN1, KIF17, ECEL1,
HSPD1, PROS1, CFAP157, VAV2, CYP2W1, ZNF587, GPX7, XRN1, GXYLT1, AAK1, ZNF287, LYAR, NLRP3, ESYT2, SLC4A5, PIK3C2A, DNPH1, ARL6IP1, PLA2G2C, CBX7, CHRM5, POLR2F, SAV1, ASCC2, MAD1L1,
ZNF862, GNB3, N4BP2L2, IQCH, TREML2, S100P, ADGRV1, PLA2G4E, SNRNP40, FUBP1, MEP1A, CYP20A1, ALKBH2, PGP, DAD1, EIF4A3, SECISBP2, CHMP3, OXER1, NOL6, BBS5, MAN1B1, DBNDD2, FAM120A, PSME1,
IRX2-DT, TLR7, PTPN13, CASS4, COPS8, SREBF2, TRBV13, AXIN2, SHISA3, APH1A, CNOT6L, MDH2, INKA2, RNLS, UBL4A, LSAMP, PTRH1, CYBB, UBAP1, FOXN4, CRIPAK, ZNF512, HSD17B7, APRT, GAB2,
TSPAN13, SERPINB6, CFP, ST3GAL3, DDX59, GSTO2, H1-2, ARHGAP45, MOB1A, PPP1R42, STUB1, KRT23, TBC1D2, PHTF2, CYB5D2, KBTBD11, FAM180A, ABCB9, PRPS1, NMUR1, MAPK14, DHRS11, LSG1, POLN, MEDAG,
FANCM, ATP6V1C2, MGRN1, NAT14, PCDH11Y, PPP2R2C, GLIPR2, HS3ST3A1, CELSR2, JUP, RNF125, B3GALT1, AGXT, CIB1, RPF2, SETD1A, DNPEP, SLC38A7, LAS1L, FBXO30, GDF5, METAP1D, SLC35E2B, UQCC3, B3GNT5,
NALF2, KCTD7, ZFX, MOB4, CDR1, S100A1, FURIN, ENDOU, ZCCHC12, IQCE, TRIM17, BBS7, C2CD4B, GARIN5A, MYOZ1, APOC1, FAM3C, TARBP1, WBP11, ADH6, TRBV30, MAGT1, ARHGEF17, TBCD, USH1G,
RARB, IRF2, CRTAP, ZNF549, PEDS1-UBE2V1, SPRY4, KRT10, ZNF775, F7, USP53, ANKRD18B, ZBTB34, CARTPT, CHIA, ZNF197, RNF26, EFCAB5, FRMD6, AGR3, NPM1, ST6GALNAC6, HMGA2, SLIT3, ARHGAP15, TIRAP

Transcription factor: CEBPA (CCAAT enhancer binding protein alpha)
